GO term: purine nucleotide metabolic process
Species: Drosophila melanogaster
Database: Gene Ontology annotations
Description: The chemical reactions and pathways involving a purine nucleotide, a compound consisting of nucleoside (a purine base linked to a deoxyribose or ribose sugar) esterified with a phosphate group at either the 3' or 5'-hydroxyl group of the sugar.
Identifier: GO:0006163
Synonyms: purine nucleotide metabolism
Parent terms: is a nucleotide metabolic process; is a purine-containing compound metabolic process
Child terms with annotated genes: purine nucleotide biosynthetic process (92); purine nucleotide catabolic process (40); NADP+ metabolic process (16); purine ribonucleotide metabolic process (128); purine deoxyribonucleotide metabolic process (2); NAD+ metabolic process (25); cyclic purine nucleotide metabolic process (32)
Aspect: biological process
Evidence codes: IEA electronic annotation; ISS sequence or structural similarity

Genes annotated directly (2):
- CG11811 (uncharacterized protein): involved in, IEA; ISS
- Prps (Phosphoribosyl pyrophosphate synthetase): involved in, IEA

Further genes annotated to more specific terms (166):
CG43373 Got2 Gapdh2 Gart Mdh1 Gyc32E Prat2 ACXE Got1 CG2246 Tpi CG32301 CG7059 Eno Prat Pglym87 bur CG31183 Naprt ATPsyndelta Pde1c Vha68-3 Datp Aprt ras
SdhBL Adk1 dnk ATPsynO Neb-cGP Ald1 ATPsynCF6 Gpo3 CG7362 Taldo Nadk2 CG13334 ATPsynF Nt5b Gapdh1 Zw mt:ATPase8 Parg SdhCL awd CG15458 Men CG12229 CG15459 ATPsynC
ATPsynbeta Fign CG8036 Ac78C dlg1 Rpe Vha68-2 Pde8 Mdh2 blw ATPsyngamma CG32305 Pfk Naam Ldh Gpdh1 Vha55 Sarm CG17300 Pgd knon Ak3 nmdyn-D7 CG12016 CG13474
dnc CG6650 Pgm1 ATPsynB CG30103 fal NT5E-2 CG42249 SdhAL Idh Adsl Pglym78 ATPsynepsilonL Hex-A CG18128 CG7140 Pgk Pgls ATPsynGL nmdyn-D6 ATPsynD cu Nmnat cn Pgi
Pde11 CG10738 ATPsynE Mesh1 Gyc76C Pfas Gyc89Db Nadk1b aralar1 CG33958 GC2 HINT1 CG42637 AMPdeam ATPsynG Vha68-1 Nadsyn CG34357 Adk2 CG1907 Ac3 CG16758 CG3216 Pde9 Gyc88E
Paics sun Ac76E Ac13E Gyc89Da mt:ATPase6 Gycalpha99B CG9961 veil Hex-t2 CG9010 ATPsynbetaL ACXA Gycbeta100B sdt Nadk1a Men-b CG11249 CG11089 ATPsynCF6L Rpi Adk3 Gpo2 Gpo1 SdhD
Hex-C CG5103 rut GC1 CG2964 Ak1 Ald2 CG7069 Pde6 ACXB ACXC Ak2 Papss Adss PyK ACXD
